Transcription factor: ZNF143 (zinc finger protein 143)
Species: Homo sapiens
Database: ChEA3 tissue library, innate immunity
Content: genes co-expressed with the factor in samples of this tissue

Co-expressed genes (300):
ZNF77 RP11-162A12.3 RP1-228H13.2 OR8G1 OR4D1 IGLV1-62 RPL30P13 RBPJP5 AC005189.6 OR52V1P SLC2A7 RP11-402G3.6 OR2T34 LRRC34P2 DUX4L32 PRPH2 DUX4L47 SEPTIN7P4 RP11-320J16.1 UGT2B10 CIR1P3 KRT43P RBPJP7 RP11-460N20.3 GHRHR
LSP1P1 CTA-292E10.7 TJP3 SLC5A4 RP1-102G20.4 ETF1P1 NIFKP1 HMGB3P1 RPL21P103 KRTAP3-1 AC007283.4 TSHR SPDYE19P BANF1P2 RP11-807C20.2 AC069154.4 RPL23AP51 IL1RAPL2 RP11-529F4.1 NUPR2 RPL23AP71 RPL5P15 RPSAP37 RPL23AP52 FERP1
CNN2P9 RP3-418A9.3 PTMAP3 RBM46 NAT9 AC138645.2 UGT2B11 RP13-210D15.8 RP11-263K19.8 ATP6V1E2 OTOG AC074141.1 HNRNPCP8 KCNH7 ITPKA HCRTR2 FAR2P4 RPS2P1 OR4A49P EEF1GP4 RP11-94D20.1 CATSPERQ AC133644.3 INTS4 C1QTNF7
RCC2P4 NUDT13 GOLGA6C RP11-460N20.4 ZNF155 ALOXE3 HNRNPMP1 GCNT7 AC006026.1 RP11-393I2.2 MCM9 ZNF649 RP11-240B13.2 THAP9 SFTA3 AC118758.1 CACNA2D3 RP11-378J18.10 DYDC2 GRK1 CTD-2022H16.3 UBE2FP1 ZFP41 BTBD10P1 GOT2P3
ZSCAN20 ZNF93 RP11-76H14.2 HFM1 PIGH SCGB2B2 RP11-949J7.8 HSPA8P15 GS1-124K5.10 TRAF3IP3 PLEKHA3P1 SLC25A6P2 RPL5P6 C17orf100 RP11-274B21.13 GJD4 VN1R81P ZNF577 SLC44A4 RP11-475E11.2 RP11-288K12.1 CTA-963H5.5 CTB-1048E9.7 BLTP3B RP11-191A15.1
HSD17B8 NDE1P2 RP11-335G20.7 MRPS9 ARFIP2 RPL29P7 GATB LLFOS-48D6.2 RP11-256K7.1 KRT18P59 AC016734.2 RP11-307O1.1 B3GNT4 AC087650.1 YWHAQP6 CCDC144CP AL355480.3 RP11-203I2.2 KBTBD4 ASGR2 RARRES2P1 AC010412.1 AC022405.1 AC066615.1 AC007238.1
MTND5P14 ANXA9 MED17 RP11-368M16.3 AKR1B10 TACO1 TMEM260 SUB1P1 RPSAP69 GS1-124K5.12 GNRH1 GAPDHP39 CTD-2554C21.1 POLRMTP1 RP1-168P16.3 SMG1P2 BAAT RPL7AP31 KYAT3 EEF1AKMT1 RPL21P8 AC079325.6 RP11-428G5.7 CCDC157 NRF1
TESK2 RP11-24M17.5 TYW2 RP11-396M11.1 RP1-130L23.1 RPL7P51 ZNF615 OR2T3 ZNF346 UGT2B15 MYNN RPL3P12 MYL10 OXNAD1 SPACDR AC074019.2 RP11-289K10.1 PDSS1P1 VCF2 RP11-472I20.5 SYNPR RP11-5N19.3 CTD-3006G17.2 FAM156A CLMB
H3P44 RP11-192C21.1 TRIM4 LA16C-17H1.3 ATP5PBP1 MRI1 MRPS31P4 RPL7AP11 AL358852.1 SPICE1 AL590235.1 FANCF B3GALNT2 KLKP1 TPRX1 TMEM187 MTND4P14 RPL7AP10 RPL5P24 LRRFIP1P1 MICAL2 RP11-104G3.7 PHC1P1 CYLC2 CLPS
TUBGCP4 SRP68 HNRNPA1P63 LINC01347 DCTN6 HACD1 ZCCHC9 C1QTNF9 AC022210.2 RP11-382A20.1 TAF9 RP5-1061H20.3 TMCO2 RP11-544M22.13 RPL5P22 POGLUT2 RSPRY1 Z98941.1 ODAD3 SIRAL1 RPS26P21 RPS19P3 BORCS7-ASMT IQCB1 ANKLE1
ZC3H10 RP11-392P7.1 PEF1 RPL5P9 WDR20 SDHAP1 UVRAG FICD H3C4 ERVFRD-1 BCL10 RP11-701I24.1 BLM DNAJC5G CWF19L1 ZNF35 G2E3 ZNF230 KIAA1210 RP11-261C10.7 GAPDHP64 EFTUD2 HNRNPA1P66 ZNF34 MUSTN1
CYSLTR1 FBXL12 MTFR1L AC093642.5 SPDYE7P DHX35 MRRF RP11-927P21.7 ZNF430 RNF139 P2RY2 RMP64 CNBD1 RGL4 WFDC8 EP400P1 RP11-805L22.2 ZNF571 MRPL10 LEO1 FBXO43 KCNQ5 FBXO42 EPHA1 RP3-507I15.1
